# diffuse hepatic necrosis

Organism: Mus musculus
Source: Mouse Genome Informatics, Mammalian Phenotype annotations of single-gene genotypes

morphological changes resulting from disseminated pathological death of some or all liver tissue; usually due to irreversible damage

Genes whose perturbation gives this phenotype (3):
- Inha (inhibin alpha): Inha<tm1Bay>/Inha<tm1Bay> PMID:8090730
- Ifng (interferon gamma): Ifng<tm1Yiw>/Ifng<tm1Yiw> PMID:11864749
- Mme (membrane metallo endopeptidase): Mme<tm1Cge>/Mme<tm1Cge> PMID:7760013

Identifier: MP:0005151
Synonyms: diffuse liver necrosis; diffusely necrotic liver
Parent terms: is a hepatic necrosis
